TG(22:4(7Z,10Z,13Z,16Z)/20:1(11Z)/18:3(9Z,12Z,15Z))
Homo sapiens, Harmonizome dataset HMDB Metabolites of Enzymes

Link: http://www.hmdb.ca/metabolites/HMDB54741
Set type: metabolite
Association: protein-metabolite associations by manual literature curation
Measurement: association by literature curation

Genes (34):
- MOGAT1 (monoacylglycerol O-acyltransferase 1)
- LIPG (lipase G, endothelial type)
- MOGAT3 (monoacylglycerol O-acyltransferase 3)
- PNLIPRP1 (pancreatic lipase related protein 1)
- LIPA (lipase A, lysosomal acid type)
- CPT1A (carnitine palmitoyltransferase 1A)
- LIPF (lipase F, gastric type)
- PNLIPRP2 (pancreatic lipase related protein 2 (gene/pseudogene))
- APOE (apolipoprotein E)
- APOA1 (apolipoprotein A1)
- MGLL (monoglyceride lipase)
- CES1 (carboxylesterase 1)
- PNPLA3 (patatin like domain 3, 1-acylglycerol-3-phosphate O-acyltransferase)
- LIPC (lipase C, hepatic type)
- CPT1B (carnitine palmitoyltransferase 1B)
- DGAT2 (diacylglycerol O-acyltransferase 2)
- CD36 (CD36 molecule (CD36 blood group))
- APOB (apolipoprotein B)
- MTTP (microsomal triglyceride transfer protein)
- APOA5 (apolipoprotein A5)
- LIPE (lipase E, hormone sensitive type)
- CPT2 (carnitine palmitoyltransferase 2)
- CETP (cholesteryl ester transfer protein)
- APOA4 (apolipoprotein A4)
- MOGAT2 (monoacylglycerol O-acyltransferase 2)
- SLC27A1 (solute carrier family 27 member 1)
- DGAT1 (diacylglycerol O-acyltransferase 1)
- LPL (lipoprotein lipase)
- PLB1 (phospholipase B1)
- PNLIP (pancreatic lipase)
- APOC3 (apolipoprotein C3)
- PNPLA4 (patatin like domain 4, phospholipase and triacylglycerol lipase)
- CEL (carboxyl ester lipase)
- P4HB (prolyl 4-hydroxylase subunit beta)
